Organism: Homo sapiens
Source: DSigDB
Evidence: approved drug, PubChem bioassay activity

Targets (15):
- CA9 (carbonic anhydrase 9): IC50 0.00099 uM; Ki 0.034 uM; Ki 0.0343 uM; Ki 0.043 uM
- CA6 (carbonic anhydrase 6): Kd 0.033 uM; Ki 0.043 uM; Ki 1.58 uM
- AR (androgen receptor): Ratio Potency (uM) 18.2807 uM
- CA2 (carbonic anhydrase 2): IC50 0.0003 uM; Kd 0.00071 uM; Kd 0.0011 uM; Ki 0.0054 uM
- CA3 (carbonic anhydrase 3): Ki 5.0 uM
- CA12 (carbonic anhydrase 12): Ki 0.022 uM; Ki 0.0221 uM; Kd 0.036 uM; Ki 0.056 uM
- CA13 (carbonic anhydrase 13): Kd 0.013 uM
- CA4 (carbonic anhydrase 4): Ki 0.093 uM; Ki 0.84 uM
- CA7 (carbonic anhydrase 7): Kd 0.00071 uM; Ki 0.00078 uM; Ki 0.0008 uM
- CA5B (carbonic anhydrase 5B): Ki 0.002 uM; Ki 0.019 uM
- NFE2L2 (NFE2 like bZIP transcription factor 2): Ratio Potency (uM) 1.43957 uM
- CA1 (carbonic anhydrase 1): Kd 0.014 uM; IC50 0.01571 uM; Ki 0.025 uM; Ki 0.0252 uM
- CA14 (carbonic anhydrase 14): Ki 0.0025 uM; Ki 0.025 uM
- CA5A (carbonic anhydrase 5A): Ki 0.002 uM; Ki 0.025 uM
- AHR (aryl hydrocarbon receptor): AhR Potency (uM) 22.8175 uM

Compound: ethoxzolamide
